Gene set: MELTF-AS1
Species: Homo sapiens
Database: Enrichr library lncHUB lncRNA Co-Expression
Set type: genes whose expression correlates most with the named gene across public RNA-seq samples
Resource: https://amp.pharm.mssm.edu/lnchub/

Genes (100):
ACD ACYP1 ALKBH6 ASF1B ATG4B B3GAT3 BANF1 BCL7C BRICD5 C1orf35 CATSPERH CCDC124 CDH24 CEP131 CHTF18 COMMD4 DGUOK DPH7 DXO DYNLT2B E2F1 EHMT2 ERI3 GADD45GIP1 GLI4
H1-10 H2AX HDGFL2 HGS KHDC1 KMT5C LAGE3 LIN37 LRRC24 LSM7 MAGEF1 MEA1 MELTF METTL26 MTA1 MUTYH NCAPH2 NCBP2AS2 NOL12 NR2C2AP NRM OXLD1 PABPN1 PAQR4 PAXX
PCED1A PIDD1 PIMREG PKMYT1 POLR2H POLR2I POLR2J PPP1R35 PPP2R3B PRELID3A PRR3 PTTG1 QTRT1 RAD23A RBM10 RCCD1 RFC4 RFXANK RNASEH2A RNASEH2C RPP21 SAC3D1 SAMD1 SCNM1 SF3A2
SNRPA SPC24 SSBP4 SYCE2 TEDC2 TMEM121 TMEM201 TMEM39B TPRA1 TRIM39-RPP21 TRIR TRMT1 TRMU TROAP UBE2S WASHC1 XRCC3 YJU2B ZFPL1 ZMYND19 ZNF414 ZNF579 ZNF580 ZNF692 ZNF783
